Organism: Homo sapiens
Source: Enrichr library ENCODE TF ChIP-seq 2015
Set type: target genes near binding peaks of a transcription factor in ChIP experiments
Resource: http://genome.ucsc.edu/ENCODE/downloads.html

Genes (2000):
DDX19B, TOM1L1, SMIM8, FAM227B, FSCN1, MCM8, PROCA1, DNAJC19, CLNS1A, TRMT13, NKG7, TSNAXIP1, SIRT5, N4BP2L2, CD79B, ZKSCAN3, ZCWPW1, SAR1B, LSM1, SLC19A2, SPAG5-AS1, NIPA2, SFR1, EEF2, PRKAB2,
SMC5, PPP1R12A, MARCKSL1, ERCC3, ECI1, CPSF1, NEMF, ZNG1E, CBR4, ATP5ME, TPCN1, SNHG7, SLC39A6, LOC286002, NMUR1, GIMAP1-GIMAP5, ELMOD2, NXF1, HAAO, ANTXR1, NDUFA1, HECTD3, LOC284648, TMC7, CHCHD1,
FAM241B, CTNNB1, FARSA, TIMMDC1, VPS13D, EFHD1, TRMT1L, DENND3, WDR90, REPIN1, ASF1A, TTC21A, TEP1, ZNF491, CCDC117, RPL34, ILDR2, SLC39A11, TMC8, PCDHGB7, LUZP6, TMEM60, RNF8, ATF7IP2, HLA-H,
IL2RB, NBPF10, GGT7, EXO5, RAB30, DOCK10, KAT8, ZNF780B, TUBA4B, CDK11B, TMSB4X, DNMBP, IRAG1-AS1, SLC35B4, PDS5A, MED20, MIR378D2, TNFRSF1B, ALDOA, TRAF6, SLC25A3, SPATA7, TM9SF1, KCNV1, GUSB,
GYS1, CDC42, TAF1C, ZNF552, PPP2R1A, CALHM2, SEC11A, FAM225B, RPS10, KPNA6, ATP5MF, NARS1, CDKN1A, MRM2, GDE1, MOB3A, RSF1, CDS2, ARL8B, MICALL1, ISL2, ZNF568, RSBN1, SLC19A1, MAP3K11,
STEAP1, STAM, CCDC159, PIM2, IMMP1L, CCDC149, RFC5, ANO3, TMEM51, SEPTIN11, RNF141, EEFSEC, FUCA2, RBM34, SLC35E3, C1D, UBE2D1, R3HCC1, CCND3, MRNIP, ALKBH4, CCDC175, RASSF4, LOC254128, EXOSC3,
UPRT, SAMD12, LOC100129361, GRK5, USP16, ABCA7, POFUT3, FKBP1A-SDCBP2, PTDSS2, ZNRF2, ZNF502, KANSL3, IL6R, SUOX, ZNF451, IRF2BPL, CIAPIN1, HNRNPUL2-BSCL2, DDX18, MRPL23, NBEAL2, ZNF230, CCDC126, PAPOLA, TBC1D19,
LOC100506474, IER2, BUD13, ICAM1, CYB561D2, VPS13B, ESPL1, ZNF551, C9orf78, SLC25A39, GDPD1, DNAAF1, IRF8, PHF21A, GSTA4, VCAM1, KBTBD7, YAE1, GALNT4, C8orf76, LOC100270746, UQCC1, KAT5, ZNF271P, CENPK,
NOCT, FLNB, GORAB, LXN, STEEP1, ZNF282, THAP5, PRAME, CDC27, RAB3GAP2, TEX10, EDF1, PLRG1, AAMP, COIL, TMEM222, ABCB6, TNFSF4, TOB2, PPA2, ZNF529, DHTKD1, VPS51, RASGRP1, CYB561D1,
PIGU, ANO9, CDCA8, ZNF814, TSPAN6, JPT2, XYLB, CLPX, STAMBP, SEC14L5, PSMD12, STRADB, TOMM7, FA2H, ALG13, ACADVL, MIR3190, SAAL1, ELOVL3, GUCY1B1, HSPB1, TUBGCP6, RNF135, ZNF239, SCN2A,
FAM43A, PMS2P3, ZNF398, ACOT4, CYB561A3, DGAT1, SH3RF1, PYROXD2, EBI3, SBDSP1, LOC100505746, CRIP3, TWSG1, N4BP2L1, PTPRE, SLC38A6, COQ3, C2CD3, XPNPEP3, RHOB, LRRTM3, CAV1, RPL36A-HNRNPH2, VPS72, CES3,
TIMM13, ZNF114, LOC100507250, ZCCHC10, RPS7, PRP4K, ANXA4, TIFA, ZNF24, MED12L, CBLN2, MYO18A, RHOT2, RNF19A, CFAP210, NDUFS5, LSP1, SELPLG, SPI1, ORMDL3, LOC158572, LOC728723, TPPP3, PLAC8, ATIC,
CLEC17A, MZT2B, RELT, KLHL20, RWDD2A, ABCA2, MRPL35, VSIR, CETN4P, FDX1, MYO1E, MCTS2, SLC35F5, AFMID, SENP7, RIF1, ZMIZ1, ZNF789, CFAP299, BABAM1, PLEKHF2, RPS27L, RMI1, P4HA1, AP3M1,
ALKBH2, GFM1, ZNG1C, HAUS1, HADHA, EDC3, COPS7A, RIPK2, ZSCAN9, VPS41, IFT20, BCL2L13, LOC92249, DOP1A, NSL1, ZKSCAN4, ARF4, KATNBL1, EPM2A, MED25, RASA2, HYCC2, MIB2, PRORSD1P, POR,
IGF1, EIF2B3, FBXO34, VPS4A, TMEM209, MAK, CREB3L4, CYBB, ZNF593, RRP1, NIBAN3, EIF1AD, TRAPPC2, GTF2H1, ARFIP1, TPH2, MTERF1, MIR3676, BATF, TOX4, SLC7A6OS, MRPL40, SLC30A5, CUL4A, SH3KBP1,
SLC7A11, TMEM116, GPRC5A, SLC9A8, KHDC4, ZNF718, SLC20A1, EARS2, RNMT, GUSBP4, COQ9, NSMCE2, CABIN1, CCDC87, SCN3A, ZNF615, MADD, NDUFAF6, ZNF507, PARM1, LYSMD4, DTWD1, KLHL6, DENND4B, TGOLN2,
BORCS7-ASMT, TSN, MRPL58, GIMAP2, FBXO36, LY9, PPID, RPL21P28, ATP5MJ, MIS18A, SURF2, GLYCTK, METTL18, ERICH6, NGRN, IBTK, TERC, ZNF443, TAMM41, FBXO31, TRMT10C, ZNF397, ZNF414, TMEM167A, ATF7,
FBXO7, TMEM35B, FXR1, ROR1, ZNF512, ERCC5, TMEM123, NKAPP1, SF3A3, EXT2, LMBRD1, PCDHB10, HEATR5A, CASP7, UBXN8, ZNF85, BCAR3, C20orf96, PPIF, DDX41, RPS27, SNIP1, METTL2B, MFN1, P4HTM,
ZNF576, TIPARP-AS1, TAOK3, KIF2C, AP4B1, SLC16A14, ZNF132, LINC00336, HERC4, LOC100130992, ZNF148, LOC100009676, CELF1, CISD2, POLR1E, TMED3, TUT1, POM121, IFIT2, ANXA2P2, STEAP1B, ZNF579, CCDC137, RGS14, TLE3,
SNORA37, ZC3H12D, GPR63, HECTD2, PHOSPHO2-KLHL23, MZB1, CLTC, NDUFA10, ADAM17, CLIC2, BORCS5, LHFPL1, ADGRE5, PTPN4, SNX19, LOC100131234, EP400, ZNF501, ECHDC2, NGLY1, LRG1, GALK2, SULF2, REX1BD, STRA13,
MAP3K8, C1orf216, DNAL1, KRCC1, LOC728066, REV3L, OR2L13, AFG2B, NR4A2, GTF3C3, YWHAQ, LOC100630918, PSTPIP2, FITM2, OGDH, ERV3-1, WDR5B, ARSG, SANBR, NEK11, BECN1, LRRC8B, ERCC6L2, PSMD9, ANO6,
NCOA4, PCP4, TOMM22, GLG1, PCID2, KDM3B, COG2, DRAM1, SPAG16, TMCO1, PPM1F, TMEM134, MCCC1, RNF25, RNF4, LMAN2, FBXO5, PARP14, MIR4505, SWT1, NUP85, TDG, RABL3, DCAF8, FAM78A,
TBC1D14, DPM1, SPEF2, ENSA, PRDX6, PTPRU, MLLT10P1, TXNRD1, ELOVL7, BANK1, ZNF354B, SCYL2, S1PR4, NUFIP2, STK38L, TSFM, MTHFD2L, ATG4B, TBCD, SMG7-AS1, LOC100132356, LMNB1, TAF4B, SMIM12, ELOVL5,
IFITM1, DGUOK, NCKAP1L, MIR152, RNF216, ZCCHC8, ANKRD39, RAB8A, LZTFL1, NFAT5, PRPF18, IQCC, RPS15, MIR1322, ZSCAN16, AFG1L, ARFRP1, HELQ, DRAP1, LOC100506776, FBXO6, SLC36A1, VAV2, PLPP6, RP9P,
LOC100506023, SNORD111B, TSR3, CASP8, PAK1IP1, U2AF2, RPLP0, ICOSLG, METTL2A, IPO13, MEF2A, NCOR1, AKIRIN2, CPEB3, CNTNAP1, CYSLTR1, PIK3IP1, CD80, ANKRD13C-DT, TPP1, CAMK4, TRPC4AP, ZNF674, UBE2H, ATL2,
RAD51C, CEBPZ, PLXNB3, SLC5A3, FAM120AOS, RPL31, MOB3B, LOC100506866, SRSF3, PKD2L2, LPAR1, DUS4L, PXT1, FAAP24, H4C5, LOC388906, HLA-E, ZNF251, DBT, NRTN, RUFY4, ARHGEF39, B3GLCT, C18ORF21, RIN3,
LOC149086, EZR, FGFBP2, TMEM184A, PLEKHA8P1, ZNF503, RBSN, JADE2, POLR3F, EPN1, NDUFB7, KPNB1, CIPC, PPP2CB, DRC2, MIEN1, ATP7A, MAPK6, RPL26L1, PINK1, C1orf115, CPNE4, PAG1, EOLA2, YDJC,
SEC23A, COG3, RERG, CHD4, NDUFAB1, C1orf35, PSMB7, LOC100505702, F5, SEM1, ZNF585B, SPTY2D1, LOC100507299, TAB1, MTRES1, LOC401431, TRAK2, TEDC1, DUS2, OVCA2, KCTD5, MLLT3, ACSL3, BEND3, RPSA,
AP5M1, SKIL, TMEM231, ZMAT2, MROCKI, SSRP1, NMB, CBFA2T3, MIR638, SELENOT, CRLF2, MIA, COA4, KCNT1, IL18BP, IER3, DDX20, KCNJ11, IL15, RNF122, ZNF227, DNM1, ZNF878, SDCBP, SRSF9,
COPS7B, CATSPER4, ZNF394, SYS1, ZNF100, NMNAT1, LOC100505549, ABT1, LRRC36, ATN1, PIGC, IL23R, CHD9, RNF216P1, GNGT2, FAM199X, METTL13, TRPM2, ATP5MF-PTCD1, ZNF180, ERRFI1, PPP3CC, FLJ32224, HDHD2, RERE,
PNRC1, LOC100190940, SPATC1, ESR1, LOC387895, ZNF774, ZNF600, GEMIN8, XRCC2, NGDN, ZNF767P, FAHD1, FRG1, MRPS10, LMBR1L, CDIN1, FUCA1, RASSF2, FAM225A, PRMT7, PTGR2, RNLS, PNPLA4, LRIG2, ZNF490,
GRPEL1, STIM2, FAM66B, GPCPD1, FBXW5, NUP54, RCE1, RGPD8, ATP5MC1, SGO1, CMTR1, CCDC43, ANAPC15, TCTN3, BCS1L, FAU, PARL, PPP1R14A, DDX49, DDX46, AKAP13, TMCO6, LAPTM5, PTPN22, B2M,
RTCA, RPL5, SLC25A11, RIPK3, LOC100125556, ZNF304, MRPL22, TOMM20L, ESAM, ZNF585A, LOC645431, DYNLT2, SNORD32A, MAP1LC3B2, SLC25A51, LOC285626, NOB1, RNF123, TEFM, NDUFS3, HMGA1, ANKRD52, LOC727710, SLC17A9, GIT2,
VCF2, TBCA, DNLZ, PLEK, LINC00426, RAB29, MIR22, COPS2, EP300, UBXN2B, DCTN5, PLK4, MELTF, RETSAT, NR2C1, KIF16B, ZNF607, ITGA4, RPL21, SYS1-DBNDD2, ZNF14, XTBD1, UFSP2, ATP5F1B, TMOD4,
EHD2, CCDC88A, KYNU, SOAT1, RTF2, DNAJA2, EXOSC6, MGC72080, HEBP2, DNAAF8, INTS4, S1PR1, PTGS2, CCBE1, MAML2, OSGIN2, EPB41L5, NOXA1, PCDHGA2, POU2AF3, NHLRC4, PALM3, IGHMBP2, NCBP3, UBE2D4,
ESCO1, NDUFAF4, VPS37D, DNAJB9, ABRACL, SLC25A4, FLJ33065, STIL, DNAJC9-AS1, COG8, EIF2D, ZMYM1, ELP2, MTCH1, GPAM, TSLIG3C, NEDD4, EPHB1, UBE4A, HLA-DQA1, TMEM51-AS1, RNF7, APBB2, ATP5F1A, OTUD5,
NCKIPSD, GOSR1, PRDM1, FAM149B1, RIOK3, SEC13, CGAS, ARL4A, RFESD, MMAA, SPATS2, TNFRSF10A-DT, ZNF786, FDX2, SNHG32, AICDA, TMBIM1, PHOSPHO2, CENPP, LOC400236, LOC100128398, LETM2, ZNF175, RUBCN, THUMPD3,
HNRNPUL2, CNR1, TCEANC, GNPTG, CXorf38, KLHL24, IL2RG, PPM1B, SNX13, UBE3D, ACAT1, TMEM106C, MKKS, PRMT9, SEC23IP, TSPAN4, CCDC107, NEK7, RPL36AL, SLC25A20, PDE4A, LPIN1, TMEM250, EXOC8, LOC100289509,
TBC1D12, INPP5E, TFAM, TFRC, GOT2, EFHC1, CSNK1G3, RGMB, CDPF1, MAPK1IP1L, LOC728084, SDSL, SLCO5A1, SLC2A5, BCL10, CCR7, LYRM9, DNAJC18, TLN1, HSBP1L1, ZNF329, LOC100287482, LILRA2, TESPA1, MBTPS2,
ODAD3, TRAM1, MTPN, USPL1, BMS1P4, COL6A4P1, CCT4, GUSBP11, TSC22D3, ERP29, CKLF, RRS1, ARL2, CALB2, CCDC88B, NDUFB10, KCTD18, ZNF79, BRF2, POLR2C, PPP1R15A, CCDC51, FAM222B, CD86, AAR2,
GRIK4, NFYC, NEUROD4, ZNF416, DISP1, ALDH4A1, KIAA0319L, KLHDC8B, BUB1, ZNF337, HLCS, NPR1, ZFP36L1, GTPBP4, ZNF324B, N4BP3, HSPA2, RASGEF1C, DANCR, LRWD1, RPS4X, TMC5, ATAD2, NOL11, LINC01547,
MIMS1, CD22, RWDD3, IQGAP1, MTR, DHX15, PRKAG1, RPS26, MKRN2, GGACT, FAM174A, MPHOSPH10, NLRX1, TMEM72-AS1, RGS16, RBBP9, RNF224, ELOF1, EHD1, CDK5RAP1, SPECC1, MAPK14, CD52, C1QBP, ZNF791,
NAA16, CNNM4, BOLA3-DT, NPPC, ARHGAP10, COX10, TIMCC, EED, SGCE, IL12A, CIAO3, APBB1IP, TRIM14, PIAS3, UBE2V2, KCND2, MYL12A, SRRM3, FNDC3B, NR2C2AP, ARL2-SNX15, ACTA2, LOC100506810, ELMOD3, ZNF419,
ABCA17P, TMEM147, KDELR1, SLAIN1, YTHDC2, SPRTN, CACTIN, ZNF837, C6orf147, AFTPH, MBD2, STARD7, SACK1D, MRPS7, HNRNPA1L2, ZNF280C, RPL29, NIPAL3, SLC60A2, CDKN2A, STK35, IPO4, UNC50, ANKRD16, CRLF3,
ZNF525, CGRRF1, TMEM170A, SEPTIN2, ZBTB33, NCEH1, AGFG2, TNFAIP1, RARS1, LOC284385, CCDC57, CDK11A, UBE2G1, ADHFE1, SFI1, COX16, C15orf61, TDP2, THOC2, CDC123, ZNF45, NAA20, RPL36, C1QL4, ZNF575,
MRPS31, STX7, SDC1, LINC01590, SPSB1, ULK3, ZMPSTE24, UROD, UBR5, ECD, GIMAP1, EXOC2, LIX1, BORCS7, LOC648691, TTC31, PCDHGA12, ID1, MXI1, CPSF2, AMD1, WNT5A, PCBP1-AS1, ZNF649, DCDC1,
TNFSF13, TPTE2P1, NAE1, EXD2, STYK1, ADORA2B, LINC00240, SCAF8, MORF4L2, TTLL4, CRACR2A, PALB2, XRCC4, NRROS, NIPA1, TUBA8, MCUB, LOC150776, KIF22, JUND, NTPCR, MIR4697, ICE2, FAM162A, UQCC6,
MARCHF8, THOC1, DCTPP1, TYK2, CDC14A, C1RL, FSIP1, TLL2, LINC02913, LUZP1, TPK1, FLJ40852, RPN1, STEAP2, CARS1, C2orf68, MRE11, IST1, SPAG7, NSUN5, TNFRSF19, NOL9, MRPL33, IFI6, CNBP,
ETS2, GRAMD1C, SPOCK1, NDUFAF7, DUSP18, PBLD, CUEDC2, KDM2B, ABR, NOL8, HTR1E, MAPKBP1, TMX1, DDIAS, KPNA1, MIR3191, BCL2A1, FOXJ3, USP53, MCEE, CCDC163, THAP7, FGF9, TNFSF9, TMEM223,
DNASE2, UBASH3B, EDAR, DDX47, ABCA5, C1S, SRGN, HAUS8, PCNX1, SLA2, MRPL38, TXLNB, ARHGAP25, ELP6, NAT10, LIN7C, MIR4453, CCDC28B, INPP5F, INSYN2B, VAT1, LOC151534, EID1, P2RY10, MTF2,
TUBGCP5, ATP6V0E1, ZKSCAN7, RBM14, NIT2, CHCHD3, SURF1, RARS2, TK1, TRIP4, ZKSCAN8, MECR, CD69, SIRPG, IFT57, SLC8B1, PMPCB, TESC, ZNF638, MOGS, MPI, EFCAB12, QARS, FAM120B, ZNF142,
SRSF1, DENR, LONP2, HSD17B6, GLO1, XRCC5, LOC100293516, POLR2H, FBXO46, ERMP1, PIK3C3, SOX9, LRP10, STK36, PAK1, RGS10, NDST3, APTX, LOC150197, ZNF554, CCDC106, TAF9B, CYREN, MC1R, CAMLG,
MCM5, LOC401588, ABLIM3, PSMA6, MRPL34, GAD1, FADS1, BICRA, WASHC5, IRAK4, CCDC97, HERPUD2, STT3A, AKR1A1, ADPRS, ZNF445, SMPD1, DNAJC24, ZNF461, C22orf39, FRA10AC1, GYG1, MALT1, NDUFV1, MARCHF3,
YKT6, MIR1539, ILK, SLC9C1, IFT56, MREG, MIR3175, TMEM245, LOC652276, TRMT2B, ZNF614, METTL8, CCR1, VTA1, SLC2A8, CRYZ, MARS1, CMC1, FAM50B, PDCD1, ITGAL, BOLA3, MARCHF5, MNDA, PAM16,
RFC1, COXFA4L3, FOXA3, ACRBP, ALG10, ZNF253, CNOT11, BCAS4, DUSP2, ZSCAN30, SP140, DDX6, DENND1B, HNRNPK, LEMD3, TUBA1A, SOCS2, ELOVL6, DYNLL1, CD79A, TMEM150A, ZNF438, SCARB1, DNMT1, SLC25A37,
HAGH, ROMO1, ARL14EP, SYN1, GSTP1, BDH2, MEST, CKLF-CMTM1, IRF9, MAVS, OXSM, SPEF1, DNPH1, TBC1D23, ANKRD63, DPH1, PRIM2, RABGGTA, WTAP, SAC3D1, ARF3, ATP5MK, GET3, MAT2A, ZNF697,
PLEKHA8, MIR449C, NOD1, EIF2B4, ADNP2, SLC68A1, TGM2, RGL1, SKA3, BBS2, ADAP1, HIGD2A, MIS18BP1, MKNK1, MRPL17, CAMP, GTF3C2, PLEKHM3, UIMC1, P2RY11, LTN1, NADK2, TIMM17A, ABI1, MRPL54,
ERI1, MTIF2, CRBN, ATP9B, RBM12B, SNORD100, HLA-DRB5, TPD52L1, RAB3GAP1, ZNF37A, FBXO4, TNFRSF21, HBS1L, LINC03040, INPP5B, RGS6, STAU1, UBE2F, KCTD9, UQCRC1, SLC9B1, ZNF233, SPATA17, IFT38, NOM1,
HMSD, HGF, IMPDH2, RMDN3, ZNF44, ZNF569, HENMT1, CCT6B, LOC439949, ACCS, PGGT1B, ASNSD1, BCR, SNAPC5, RPP14, NDUFB3, FUT4, SNRNP27, CFAP69, FNTA, MB, PEX39, PIR, IER3IP1, ANAPC16,
SDHAF4, PTPN23, SETD4, DYNC2I2, RPTOR, RPL36A, APOBEC3B, IFI35, LOC91450, ZNF749, GSTM4, ALDH3A2, PON2, FLRT3, FMC1, TMEM101, CCDC152, ARG2, ZNF35, DNAJC1, RNASEL, PRPF40B, CCDC157, LAMTOR5, ZNF211,
TFIP11, TAF12, MRPL39, GNL2, JADE1, LOC100288432, GOLM2, KCNJ6, DHRS13, NKIRAS2, ENTREP3, KDM5B, IKZF3, SLC35A2, CALCRL, MAP3K20, SPC25, WIF1, TCL1A, ASB8, NLE1, MAP4, CCDC39, ELAC1, OGFR,
ZNF234, PYGO2, CIAO1, PRSS30P, CGB2, ZSCAN21, CREM, GSTZ1, LOC100379224, GCSAM, SRSF4, CILK1, GORASP1, AMDHD2, MGA, RBM45, SNHG6, BTN2A2, POFUT4, ERLIN2, UBL5, BIRC3, LOC100507600, FBXW2, ELP3,
RANBP9, TOR2A, LOC388796, LOC284440, NOTCH2NLA, ZNF846, SKIC8, TUBA1C, SCAF11, HIVEP2, PRDX5, ZNF783, ZNF184, FAM66C, RSL1D1, CDKN1B, CLECL1, CRCP, PRDX3, ZC3H3, ZNF33A, TMEM208, VAMP4, PXMP4, PRRC2C,
MRPS33, TRMT6, LOC100505715, TTC27, CLGN, CMTM3, AMZ2P1, SLC37A4, SDCCAG8, OCIAD2, MDP1, SLC31A2, RIOK1, PAN2, RPS8, SLC25A15, TJAP1, LOC730227, ANKRD20A11P, TET2, NOL6, CEP20, POLR2D, OS9, RSPH3,
PSMD8, ZNF671, BCAS2, MAPK8IP3, PEX5L, WWTR1-AS1, RNASEH2B, RDH11, SMIM29, THSD1P1, EOGT, RGS9, SPATA32, SNHG11, AOPEP, FAM161B, SPAG8, ABHD3, LDAF1, CDC37L1, ANKRD2, TIGAR, RPS10-NUDT3, NDUFA3, TMEM18,
ZNF436-AS1, ATP10D, FCHO2, MED4, RUSF1, ERMARD, DTD2, HSPBAP1, ARL16, DCAF16, DCTN1, ABCA15P, LHPP, BLNK, BIN1, MS4A1, LOC100288842, HOMER3, HIF1A, SLMAP, PBX4, SLC27A2, NICN1, ERO1B, LOC100505676,
C1orf220, MRPL49, FAM133B, CUTC, ANKRD46, VPS35L, THYN1, CDC42SE1, WDR83OS, MLLT11, BANF1, SPA17, SNHG15, ZNF765, CSTPP1, ACSS2, CYRIB, UQCC3, DNAJC7, DPH7, SRSF6, PLPP3, EXPH5, COMMD6, STARD10,
COQ10A, TSSK3, TRIB1, TRIM23, AADAT, ANGPTL6, MYO5A, ANKRD13C, ZNF326, ARV1, UBE2L6, ZNF346, HCK, SNORD115-47, SRSF7, TBC1D7, JTB, ABHD13, RBM7, ACP2, HMCES, AKAP9, CNNM2, DCAF12, INPP1,
LOC100507557, WRAP53, ATR, GATA6, PNMA1, EXOC5, ODR4, CCDC121, BOLL, EIF1B, RIOX1, ALCAM, PPP1CC, POMT2, TAFA2, SASH3, EPRS1, DNMT3A, NPM3, CREB3, RINL, OXR1, AQR, RBM14-RBM4, JMJD4,
PSMB4, MND1, HIBCH, PCDH15, FBXW9, PDXDC1, DCP2, TNFRSF10A, TMEM39B, FUT2BP, LDAH, ZNF830, EPCIP-AS1, TXLNG, PKIB, GTF2H2C, YTHDF2, DHODH, TSEN2, UBE2K, CMC2, ZNF136, SNX3, MED30, EXD3,
CBX1, SRSF10, CSPP1, KDM3A, KBTBD4, DTD1, SLC14A2, RPS6KB2, MIR100HG, ATM, ADAM22, ULK4, NAGK, PMS2P5, PPP1R3D, RPL4, FBXO43, EEPD1, LOC100268168, ZNF689, HADHB, STX8, LOC100128071, KCTD20, PDCD2L,
TACO1, INO80D, ZNF708, TTC17, BRD3OS, RPA2, CD300A, LOC400958, IRF1, IRF7, RPP38-DT, PFDN4, EGOT, OCRL, ZNF565, RAD9B, SLC1A1, GEM, ITFG1, IFT46, TICAM1, SCRN2, NDST2, LOC100132891, HPS3,
LOC647979, VDAC3, SUMF1, NUDT1, RPS11, EPS8, OGDHL, LOH12CR2, TATDN3, RSAD1, LOC100130855, RCC1L, PGBD1, CCL22, TSPAN16, IL12RB1, PAK6, EID2B, UBE2G2, KNTC1, SLC35A4, WDFY1, NEK5, SCNM1, ORC3,
HADH, WDR70, BBS10, SGSM3, RNU4ATAC, USP25, OTUD7B, PA2G4, WDFY4, PIGL, ARPP19, MRPS14, GDF15, LOC100506649, ZNF284, BCRP2, ZNF37BP, TBC1D31, BUB1B, BBS1, SERPINB8, WFDC10A, ZNF33B, ERP44, GINS4,
MTIF3, ABCD2, ZNF823, CD48, LRGUK, MB21D2, BAK1, CCNB1, LOC100129716, CEP135, LOC728613, UQCRC2, NDUFAF1, ERG28, ZNF440, TLR7, CWC15, TCTN1, DOC2GP, FLJ45983, MIR567, ZFYVE19, LRRC71, EIF4EBP3, PPCDC,
INTS14, ZBBX, PPP6C, KSR1, DENND6B, METTL14, DMAP1, DNAH7, RILPL2, CCDC69, YARS2, ATP1A1, NCLN, SLC25A44, NEURL2, PLEKHG1, UBE2F-SCLY, MTF1, RPS29, MIS12, MRPL21, MRPS25, WDR31, GFI1, KCTD12,
RPL24, ATP6V1C1, PYCARD, EHD3, CEP19, HYPK, TEKT1, ZFAND4, LOC729156, TTC33, FKBP1A, TTLL5, NEIL2, WDR41, CNIH4, NOP10, ZNF805, TIPIN, PKN3, SPTLC2, ING1, ZNF548, ACOT13, ATP8A1, ATP2B4,
LATS1, APOBEC3C, GSTM1, CFAP251, TSEN15, SSBP2, RBM18, ZNF431, COL19A1, NOL7, TRNAU1AP, MYH9, E4F1, POLR2G, FASTKD4, ZNF563, GMPS, RANBP3, BYSL, CCNB1IP1, CYBRD1, ZNF595, COA5, AGPAT4, LRRC59,
LOC283050, INTS10, VTI1B, CTR9, PELI1, ZNF843, ZNF212, FRMD4B, KIFBP, YIPF5, USP8, SOS1, ZNF841, DNAJC8, ANKRD44, RPL38, POC1A, HYCC1, TBX1, LIG3, NFS1, PARP1, ADSS2, RAB39B, PDCD10,
EIF3D, LINC-PINT, GNAL, EIF3G, IL10RA, FABP5P3, NABP2, STK38, FBXL9P, ZNF621, WASHC2C, CEP290, PLAAT4, CHDH, DPY19L1, MED18, GTSE1-DT, GJC3, HSD3B7, SYNCRIP, AP4E1, CASP4, BCOR, ZNF746, LIG4

Gene set: SMC3 GM12878 hg19
